microRNA set: haptoglobin binding (GO:0031720)
Species: Homo sapiens
Database: miEAA, GO Annotations indirect mature

microRNAs (3):
- hsa-miR-24-3p
- hsa-miR-92a-3p
- hsa-miR-335-5p
